PMC8933915-12935 2022 2542 MOESM7 ESM.xlsx-MET GS-Unnamed 41 MET
Homo sapiens, Enrichr library Rummagene kinases

Study: PMC8933915
Set type: gene sets mined from supplementary tables of open-access papers
Resource: https://rummagene.com/

Genes (96):
ANKRD26, ANKRD52, ARHGAP11A, ASPM, ATAD5, BLM, BRCA2, BRCC3, BRIP1, CCDC88A, CDHR3, CDK13, CHAF1B, CILK1, CLSPN, DNA2, DNAJA1, E2F8, EDRF1, EML5, ERCC6L2, EXT1, FBXO43, FBXO5, FEN1,
FUS, GABRE, GEN1, GPATCH4, GPR75, H4C1, H4C11, H4C12, H4C13, H4C14, H4C15, H4C16, H4C2, H4C3, H4C4, H4C5, H4C6, H4C8, H4C9, HSPH1, KIF11, KIFBP, LMNB1, LRIF1, LTV1,
MCM10, MCM3, MDN1, MTERF2, N4BP1, NAIP, NEXN, NSUN2, NSUN6, NT5DC2, PAXIP1, PDE3B, PDSS1, PHAX, PHF14, PHF20L1, PHTF1, POLA2, PPID, RBBP6, SFPQ, SKP2, SLC10A5, SMCHD1, SNRNP35,
SUV39H2, SYNCRIP, TAS2R10, TAS2R14, TM2D3, TRAPPC12, TRMT10C, TRMU, TTF2, TUBD1, UHRF1, WDR76, YLPM1, ZHX1, ZNF107, ZNF208, ZNF729, ZNF780A, ZNF780B, ZNF91, ZNF99
